DDB2 (Homo sapiens): relations recorded in MSigDB transcription factor motif sets

DDB2 has its expression controlled by E2F1; IRF8; RB1; SP1; TFDP1.